Organism: Drosophila melanogaster
Source: Alliance of Genome Resources curated wild-type expression

Genes expressed here (1):
- Crz (Corazonin): (adult stage, in situ reporter) PMID:31939737

Structure: adult corazonin neuron
Any adult neuron (FBbt:00047095) that expresses Crz (FBgn0013767).
Identifier: FBbt:00051053
Synonyms: adult Crz neuron
Parent terms: is a corazonin neuron; is a adult neurosecretory neuron; is a adult peptidergic neuron
